GO term: adipose tissue development
Species: Mus musculus
Database: Gene Ontology annotations
Description: The process whose specific outcome is the progression of adipose tissue over time, from its formation to the mature structure. Adipose tissue is specialized tissue that is used to store fat.
Identifier: GO:0060612
Parent terms: is a connective tissue development; part of animal organ development
Child terms with annotated genes: mammary gland fat development (1); fat pad development (11)
Aspect: biological process
Evidence codes: IBA biological aspect of ancestor; IDA direct assay; IEA electronic annotation; IGI genetic interaction; IMP mutant phenotype; ISO sequence orthology; ISS sequence or structural similarity; NAS non-traceable author statement

Genes annotated directly (64):
- Abhd15 (abhydrolase domain containing 15): involved in, IDA PMID:24236098
- Acat1 (acetyl-Coenzyme A acetyltransferase 1): involved in, IEA
- Adig (adipogenin): acts upstream of or within, IMP (occurs in adipocyte) PMID:33691105
- Adrm1 (adhesion regulating molecule 1 26S proteasome ubiquitin receptor): involved in, IMP PMID:21048919
- Ahdc1 (AT hook, DNA binding motif, containing 1): acts upstream of or within, IMP PMID:37819197
- Alkal1 (ALK and LTK ligand 1): acts upstream of or within, IGI with Alkal2 PMID:35412887
- Alkal2 (ALK and LTK ligand 2): acts upstream of or within, IGI with Alkal1 PMID:35412887; IMP PMID:35412887
- Amer1 (APC membrane recruitment 1): acts upstream of or within, IMP PMID:21571217
- Ap1s2 (adaptor-related protein complex 1, sigma 2 subunit): acts upstream of or within, IMP PMID:24928897
- Apol6 (apolipoprotein L 6): acts upstream of or within, IMP PMID:38167864
- Arid5b (AT-rich interaction domain 5B): involved in, IMP PMID:18070594
- Arl15 (ADP-ribosylation factor-like 15): acts upstream of or within, IMP PMID:37773757
- Asnsd1 (asparagine synthetase domain containing 1): acts upstream of or within, IMP PMID:32638637
- Atf2 (activating transcription factor 2): acts upstream of or within, IGI with Creb5 (results in development of white fat) PMID:19948881
- Bbs4 (Bardet-Biedl syndrome 4): acts upstream of or within, IMP PMID:33426789
- Bltp1 (bridge-like lipid transfer protein family member 1): involved in, NAS PMID:16545529
- Bscl2 (BSCL2 lipid droplet biogenesis associated, seipin): acts upstream of or within, IMP PMID:21551454
- Ccdc92 (coiled-coil domain containing 92): acts upstream of or within, IMP PMID:36594018
- Cd2ap (CD2-associated protein): acts upstream of or within, IDA PMID:29729186
- Clmp (CXADR-like membrane protein): acts upstream of or within, IMP PMID:26956488
- Col6a1 (collagen, type VI, alpha 1): acts upstream of or within, IMP PMID:19114551
- Creb5 (cAMP responsive element binding protein 5): acts upstream of or within, IGI with Atf2 (results in development of white fat) PMID:19948881
- Dhrs7b (dehydrogenase/reductase 7B): acts upstream of or within, IMP PMID:28930673
- Dyrk1b (dual-specificity tyrosine phosphorylation regulated kinase 1b): involved in, ISS; IEA; ISO
- Ebf2 (early B cell factor 2): acts upstream of or within, IMP (results in development of brown fat) PMID:23499423
- Enpp1 (ectonucleotide pyrophosphatase/phosphodiesterase 1): involved in, IMP (part of response to dietary excess) PMID:25368121; IMP (part of response to dietary excess; occurs in epididymal fat pad) PMID:31730234
- Fgl1 (fibrinogen-like protein 1): acts upstream of or within, IMP PMID:23483972
- Fto (FTO alpha-ketoglutarate dependent dioxygenase): involved in, IMP PMID:19234441
- Gm15290 (predicted gene 15290): acts upstream of or within positive effect, IMP PMID:28943435
- Gpr82 (G protein-coupled receptor 82): acts upstream of or within, IMP PMID:22216272 | involved in, IBA
- Guca2b (guanylate cyclase activator 2b): involved in, IMP PMID:24898144
- Hmga2 (high mobility group AT-hook 2): acts upstream of or within, IMP PMID:24728959; IMP (results in development of adipose tissue) PMID:7958830
- Hmgcs2 (3-hydroxy-3-methylglutaryl-Coenzyme A synthase 2): involved in, IEA
- Hras (Hras proto-oncogene, GTPase): involved in, IMP PMID:31408278
- Hsd17b1 (hydroxysteroid (17-beta) dehydrogenase 1): acts upstream of or within, IMP PMID:29180785
- Id2 (inhibitor of DNA binding 2): acts upstream of or within, IMP (results in development of white fat) PMID:18562627
- Ifrd1 (interferon-related developmental regulator 1): acts upstream of or within, IMP PMID:37603466
- Ifrd2 (interferon-related developmental regulator 2): acts upstream of or within, IMP PMID:37603466
- Itih5 (inter-alpha-trypsin inhibitor, heavy chain 5): acts upstream of or within, IMP PMID:39198923
- Lep (leptin): acts upstream of or within, IGI with Hmga2 (results in development of abdominal fat pad) PMID:10742101
- Lipa (lipase A, lysosomal acid type): acts upstream of or within, IMP PMID:29374543
- Lrp5 (low density lipoprotein receptor-related protein 5): involved in, IEA; ISO
- Ostn (osteocrin): acts upstream of or within, IMP PMID:38232727
- Oxct1 (3-oxoacid CoA transferase 1): involved in, IEA
- Paxip1 (PAX interacting (with transcription-activation domain) protein 1): involved in, IMP PMID:19583951
- Pgrmc2 (progesterone receptor membrane component 2): involved in, ISS; IEA; ISO
- Pik3ca (phosphatidylinositol-4,5-bisphosphate 3-kinase catalytic subunit alpha): acts upstream of or within, IMP PMID:24691033
- Ppard (peroxisome proliferator activator receptor delta): acts upstream of or within, IMP (results in development of adipose tissue) PMID:11756685
- Ppargc1a (peroxisome proliferative activated receptor, gamma, coactivator 1 alpha): involved in, IMP PMID:22237023
- Pum2 (pumilio RNA-binding family member 2): involved in, IDA PMID:30735131
- Rasal2 (RAS protein activator like 2): involved in, IMP PMID:28580280
- Rorc (RAR-related orphan receptor gamma): involved in, IMP PMID:21853531
- Selenom (selenoprotein M): acts upstream of or within, IMP PMID:23880772
- Sh3pxd2b (SH3 and PX domains 2B): involved in, IMP PMID:20137777
- Slc25a25 (solute carrier family 25 (mitochondrial carrier, phosphate carrier), member 25): acts upstream of or within, IMP PMID:21296886
- Sox8 (SRY (sex determining region Y)-box 8): acts upstream of or within, IMP PMID:11564878; IMP PMID:19286648
- Spart (spartin): acts upstream of or within, IMP (results in development of adipose tissue) PMID:22619377
- Sptlc2 (serine palmitoyltransferase, long chain base subunit 2): involved in, IMP PMID:27818258; IMP PMID:28698261
- Tbl1xr1 (Tbl1x/y related 1): acts upstream of or within, IMP PMID:23499424
- Ubb (ubiquitin B): acts upstream of or within, IMP PMID:18299572
- Umodl1 (uromodulin-like 1): acts upstream of or within, IDA (results in development of ovary) PMID:23190605
- Vps13b (vacuolar protein sorting 13B): involved in, ISS; IEA; ISO
- Xbp1 (X-box binding protein 1): involved in, IMP PMID:23623498
- Zfp516 (zinc finger protein 516): involved in, IMP PMID:25578880

Further genes annotated to more specific terms (6):
- Arrdc3 (arrestin domain containing 3)
- Casr (calcium-sensing receptor)
- Csf1 (colony stimulating factor 1 (macrophage))
- Dgat2 (diacylglycerol O-acyltransferase 2)
- Errfi1 (ERBB receptor feedback inhibitor 1)
- Fosl2 (fos-like antigen 2)
